Organism: Homo sapiens
Source: miEAA, GO Annotations indirect mature

microRNAs (1):
- hsa-miR-320a-3p

microRNA set: cerebrospinal fluid secretion (GO:0033326)
